Organism: Xenopus tropicalis
Source: Alliance of Genome Resources disease annotations
Evidence codes: IEA electronic annotation

Associated genes (1):
- tnnc1 (troponin C1, slow skeletal and cardiac type): implicated via orthology, IEA based on TNNC1 (Hsa), Tnnc1 (Mmu)

Disease: hypertrophic cardiomyopathy 13
A familial hypertrophic cardiomyopathy that has material basis in heterozygous mutation in the TNNC1 gene on chromosome 3p21.
Identifier: DOID:0110319
Synonyms: cardiomyopathy familial hypertrophic 13; CMH13
Parent terms: is a familial hypertrophic cardiomyopathy
